Organism: Homo sapiens
Source: Harmonizome dataset GeneRIF Biological Term Annotations
Set type: biological term
Association: gene-biological term associations from literature-supported statements describing functions of genes
Measurement: association by literature curation

Genes (7):
BCR, CTNNB1, HNF1A, LEF1, NHERF1, TCF7, WNT1

Gene list: tcf1
